Deoxycholic acid disulfate
Homo sapiens, Harmonizome dataset HMDB Metabolites of Enzymes

Link: http://www.hmdb.ca/metabolites/HMDB00659
Set type: metabolite
Association: protein-metabolite associations by manual literature curation
Measurement: association by literature curation

Genes (9):
ABCB11, SLC10A1, ABCC3, SLCO4A1, SLCO1A2, SLC10A2, SLCO1B3, FABP6, SLCO1B1
